Organism: Homo sapiens
Source: Enrichr library Enrichr Submissions TF-Gene Coocurrence
Set type: genes that most often occur with a transcription factor in gene lists submitted by users
Resource: http://amp.pharm.mssm.edu/Enrichr

Genes (299):
PRDX6, COX6A1, B2M, TXNIP, MRPS7, PSMA7, ANXA2, RPS29, PSMG1, PSMD14, PSMB6, NPM1, PSMB5, PRELID1, HSPB1, ATP5F1A, RPS21, FAU, FAM162A, ACTB, RPL38, ODC1, NDUFB6, POMP, FKBP4,
ATP5MC3, PPIA, CKS2, NDUFB2, SDHB, SOAT2, COX8A, ATP5F1B, NDUFB7, ATP5MC1, ATOX1, NDUFB10, SNRPB, RPS27L, PRNP, NDUFB5, RPS8, KPNA2, MCM2, CTPS1, TPI1, PAICS, TAGLN2, DUT, CHCHD10,
BHLHE40, NDUFA9, SRM, CTDSP2, CDK1, MTHFD2, YBX1, GPX4, RPS14, RRM2, CCT2, C12orf57, PRDX3, RPL36, RPS20, TRAF3, ATP5PF, UQCRQ, UBE2T, NDUFAB1, RFC4, RAN, ATP5PO, HINT1, DYNLL1,
HSP90AA1, AURKB, MRPL12, TUBA1C, TUBA4A, ATP5F1C, UQCRC1, SNRPD2, EPRS1, PRDX1, MRPL33, NDUFS3, NME1, MRPS15, PTTG1, NDUFA1, HSPA8, MDH1, EBNA1BP2, MCM6, LSM3, NDUFA12, NOP10, ATP5IF1, MIF,
PHB1, ATP5PD, TUBA1B, GSTP1, LDHA, RPS19, RPS11, LGALS1, TUBB4B, EGR1, COX7C, ATP5PB, PCNA, CCNB1, COX6B1, DBI, CYCS, PEBP1, PSMB3, DAD1, ROMO1, RPL3, ATP5F1E, COX7A2, CACYBP,
DDIT4, H2AZ1, DCTPP1, CDKN3, RPS9, RPL13A, RPS25, PGK1, MGST1, NDUFA6, TMEM147, EEF1B2, ERH, JPT1, PARK7, RPS26, PKM, UQCR11, SEC61G, UQCC2, CKS1B, NDUFB11, SNRPG, MRPL3, NDUFC1,
ATP5MK, TIMM10, DDX39A, EIF5A, MANF, MRPL18, GMNN, MGST3, NDUFA8, RPL12, C1QBP, MPC2, SOD1, HSPH1, GPX1, CCT3, HSPD1, NPM3, PHB2, LRIG1, BANF1, UQCR10, NCOA3, SLC25A5, MCM7,
TK1, TOMM40, CDC20, PA2G4, CENPW, TMEM14C, LMNB1, ACTG1, S100A6, RPS2, TUBB, HSP90AB1, TMA7, NAA38, PFN1, TXN, ALDOA, NDUFS8, PRC1, COX7B, VDAC1, PBK, CCT7, SNRPD1, DDOST,
PPIF, MT2A, FTH1, RPLP0, NDUFB3, RPL27, UBE2C, ATP5MF, GPI, GLRX5, DDR2, CHCHD2, UQCRB, ITM2C, MRPS12, PPA1, RPS15, BIRC5, NDUFA3, MAD2L1, CYB5A, TMEM126A, ENO1, RPS27A, GSTO1,
COX6C, FEN1, PSMA6, RPS24, RPS5, FABP5, UQCRH, RANBP1, COX17, NDUFS6, NDUFB9, RPL10A, MDH2, SLC25A3, HIGD1A, HSPE1, NDUFB8, PTMA, TXNDC17, RPA3, COXFA4, RPL24, TYMS, TOP2A, COX5B,
NDUFA11, CMC2, HMGB2, PSME2, RPS16, LDHB, PRDX5, GAPDH, NDUFV2, PGAM1, ATP5MG, CISD1, CFL1, SLIRP, CHCHD3, HNRNPAB, TIMM8B, MRPL15, CYC1, TMSB10, CCNA2, RPL35, POLR1G, TFRC, NDUFA13,
PRDX4, RPL14, SUCLG1, RPS10, HOOK2, PSAT1, NDUFA2, PDCD5, MRPL36, TOMM5, FANCA, S100A10, HSPA9, RPS13, NHP2, COX4I1, POLR1B, COX5A, SNRPF, SERF2, CSTB, MRPL41, UQCRFS1, MRPL51

Gene set: BOLA3
